# Hepatoblasts

Organism: Mus musculus
Source: PanglaoDB
Organ: Liver
Germ layer: Endoderm

Canonical markers (9):
- Afp (alpha fetoprotein)
- Alb (albumin)
- Dlk1 (delta like non-canonical Notch ligand 1)
- Hhex (hematopoietically expressed homeobox)
- Hnf1b (HNF1 homeobox B)
- Hnf4a (hepatic nuclear factor 4, alpha)
- Krt18 (keratin 18)
- Krt8 (keratin 8)
- Met (met proto-oncogene, receptor tyrosine kinase)

Other markers (8):
- Smad5 (SMAD family member 5)
- Ggt1 (gamma-glutamyltransferase 1)
- Prox1 (prospero homeobox 1)
- Cebpa (CCAAT/enhancer binding protein alpha)
- Foxm1 (forkhead box M1)
- Krt14 (keratin 14)
- Map2k4 (mitogen-activated protein kinase kinase 4)
- Cdh1 (cadherin 1)
